regulation of ribosome biogenesis
Xenopus tropicalis, Gene Ontology annotations

Any process that modulates the rate, frequency or extent of ribosome biogenesis. Ribosome biogenesis is the cellular process that results in the biosynthesis of constituent macromolecules, assembly, and arrangement of constituent parts of ribosome subunits.

Identifier: GO:0090069
Parent terms: is a regulation of cellular component biogenesis
Regulates: regulates ribosome biogenesis
Child terms with annotated genes: negative regulation of ribosome biogenesis (1)
Aspect: biological process
Evidence codes: ISS sequence or structural similarity

Genes annotated directly (1):
- znf574 (zinc finger protein 574): acts upstream of or within, ISS

Further genes annotated to more specific terms (1):
malsu1
